Adult polyglucosan body disease
Homo sapiens, Orphanet rare diseases and associated genes

A glycogen storage disease of adults characterized by progressive upper and lower motor neuron dysfunction, progressive neurogenic bladder and cognitive difficulties that can lead to dementia.

Identifier: ORPHA:206583
Parent terms: is a Glycogen storage disease due to glycogen branching enzyme deficiency; is a Rare hereditary metabolic disease with peripheral neuropathy

Associated genes (1):
- GBE1 (1,4-alpha-glucan branching enzyme 1): disease-causing germline mutation(s), PMID:10762170
